Transcription factor: POGK (pogo transposable element derived with KRAB domain)
Species: Homo sapiens
Database: ChEA3 tissue library, urinary
Content: genes co-expressed with the factor in samples of this tissue

Co-expressed genes (300):
ZNF436, PPHLN1, ASB9P1, NECTIN4, RP11-20I6.1, ONECUT2, TET3, UHMK1, ZNF875, PKD1L1, LYPD6, ARFGEF3, SLC38A1, ATP8B1, TRAK1, ESRP1, INPP4A, MYCL, RP11-22C11.1, ADH1C, F11R, PPARG, POF1B, SGPL1, RP11-631M21.7,
ZNF737, TOP2B, ARHGAP32, ZNF799, ZNF440, GCKR, OXR1, ZNF107, PIK3C2B, TBX3, TANC2, ZNF551, FBXO41, CCSER1, DDI2, CTD-2542C24.14, ADAD1P2, ACSM6, ZNF443, IKZF2, FER1L4, RP11-544M22.3, RP11-507K12.1, IGSF9, BNIP3P39,
ZFP62, GPD2, ZNF217, RP4-730D4.1, RP11-556O9.4, ZDHHC20, GCNT4, GRHL3, SLC38A4, UBXN2B, NRBF2P5, ADNP, ACOX1, ARL14, BMP3, SLC38A2, RP11-114M5.1, TMEM97, ZNF252P, FNTA, FAM20B, ANKMY1, ZNF587B, RP11-533K9.3, ZNF561,
DHRS2, EHF, SPTSSB, SRCIN1, SLC9A2, ZNF552, SCGB2B3P, LARP4B, ZNF528, LRRC31, ZNF33A, EXOC4, PSMD10P1, FMO9P, ZNF600, ZNF823, AC091492.2, RALGAPB, GRHL2, RELCH, RALGAPA2, CYP4F22, CYP4F8, PEX13, GPR158,
NF1, SELENOI, GTF2I, ACOXL, CYP4F12, BNIP3P24, CRIPTOP5, ADAM10, AGO4, RP11-180P8.4, ERBB3, ACACA, PTK6, NIPAL1, ACER2, LRRC1, GJB7, WDR74, TRIT1, ZNF623, ZNF776, SPICE1, LYPD6B, SFT2D2, HRH3,
AP004289.1, RP11-255H23.2, VSIG2, ZNF682, TBL1XR1, RP11-22B10.3, AVL9, ACP6, ERI2, NPEPPS, SPIDR, RPL37P1, RP1-315G1.1, ZNF736, SPAG1, SNX31, EVPL, OR7E136P, VPS13B, KHNYN, SP1, GDAP2, NUFIP2, PRR14L, BNIP3P42,
AP000350.6, TATDN2P2, NFYA, SH3TC2, TC2N, ZNF808, WSCD2, NPAS2, RHOU, PDE10A, ZNF321P, ZNF28, FARP2, ARFGEF2, ZNF607, MRPL22P1, SCAF11, PGAP1, DUX4L50, MTMR4, RBM12B, CDH1, RP11-110I1.5, ZNF749, KLF5,
ZNF41, ADAR, CD46, HOMEZ, ZNF525, AHR, AC006539.3, PTCH2, SLC67A2, RAB11FIP4, SPIN3, ZNF680, POLR2J2, ZNF66, RP11-1J11.1, OSBPL2, DCAF8, USP31, RP11-1023L17.2, SIPA1L3, PUM2, BNIP3P22, BNIP3P26, BNIP3P8, LNPK,
ZSCAN29, COX6CP14, KRR1P1, LIMD1, RP11-8L18.3, ZMYM2, LCOR, PTPRT, DTX4, SMG1P4, KB-1562D12.2, SIDT1, VSIG10, BRAF, FOXA1, OR7E121P, SERINC5, TMEM154, ZNF507, BROX, RPL9P30, IQANK1, ZNF626, STK24, KRT20,
CEP192, RP11-798G7.4, RNF19A, ZNF75BP, TFRC, ZNF562, RP11-995C19.2, C1orf116, SLFN13, SLX4IP, LNX2, POU5F1P4, USP46, TBC1D9, PLEKHG6, ZNF354B, FAT1, IKBKB, CGN, PDS5A, SMG1, ACOX3, RAB15, REL, UBR5,
PBX1, RNF128, BRI3BPP1, CBLC, AC008746.5, MAST4, THRB, CRACR2A, USP34, PPIP5K1, RP11-575G13.2, ZNF638, TAGLN2P1, CTD-2062A1.2, OMG, UGT1A13P, ZNF468, ABCC3, ALMS1, VIRMA, ZNF573, CELSR3, BNIP3P11, ARID2, UBE4A,
NT5C2, B4GALT4, ZNF700, EMP2, ZNF417, DENND2D, DAPK1, RP5-1173P7.1, SLC23A2, TMEM64, ZNF781, SPDYE16, NDUFS5P1, OTUD7B, RP11-420K14.6, ZNF91, TRERF1, SPDYE8, WASH5P, MAVS, CD2AP, BICDL2, LRBA, GAPDHP42, DGKH
